positive regulation of retinal ganglion cell axon guidance
Canis lupus familiaris, Gene Ontology annotations

Any process that activates or increases the frequency, rate or extent of retinal ganglion cell axon guidance.

Identifier: GO:1902336
Synonyms: positive regulation of retinal ganglion cell axon pathfinding; up regulation of retinal ganglion cell axon guidance; up regulation of retinal ganglion cell axon pathfinding; up-regulation of retinal ganglion cell axon guidance; up-regulation of retinal ganglion cell axon pathfinding; upregulation of retinal ganglion cell axon guidance
Parent terms: is a regulation of retinal ganglion cell axon guidance; is a positive regulation of axon guidance
Regulates: positively regulates retinal ganglion cell axon guidance
Aspect: biological process
Evidence codes: IEA electronic annotation

Genes annotated directly (1):
- ATOH7 (atonal bHLH transcription factor 7): involved in, IEA
